steroid biosynthetic process
Aspergillus nidulans FGSC A4, Gene Ontology annotations

The chemical reactions and pathways resulting in the formation of steroids, compounds with a 1,2,cyclopentanoperhydrophenanthrene nucleus; includes de novo formation and steroid interconversion by modification.

Identifier: GO:0006694
Synonyms: steroid anabolism; steroid biosynthesis; steroid formation; steroid synthesis; steroidogenesis
Parent terms: is a steroid metabolic process; is a lipid biosynthetic process
Child terms with annotated genes: sterol biosynthetic process (41); phytosteroid biosynthetic process (38)
Aspect: biological process
Evidence codes: IEA electronic annotation

Genes annotated directly: involved in, IEA (5):
- erg6 (sterol 24-C-methyltransferase)
- ANIA_07575 (C-3 sterol dehydrogenase/C-4 decarboxylase)
- ANIA_04243 (putative 3-beta hydroxysteroid dehydrogenase/isomerase family protein)
- ANIA_11065 (terpene cyclase/mutase family protein)
- ANIA_11081 (uncharacterized protein)

Further genes annotated to more specific terms (36):
ANIA_01901, erg24B, ANIA_02069, ANIA_09275, ANIA_00949, erg9, ANIA_00521, ANIA_07926, ANIA_06973, ANIA_05585, erg2, ANIA_01593, erg4, erg8, ANIA_02404, ANIA_01614, erg1, erg12, ANIA_06386, ANIA_03638, erg13, cprA, mcr1, ANIA_07211, ANIA_08249,
erg5, hmg1, ANIA_02830, erg10B, ANIA_04465, ANIA_04373, ANIA_06506, erg4A, idi1, ANIA_08907, ANIA_08283
